Amyloid_plaque
Homo sapiens, Enrichr library Jensen TISSUES

Set type: genes or proteins expressed in a tissue or cell type
Resource: http://tissues.jensenlab.org/

Genes (35):
- ACHE (acetylcholinesterase (Yt blood group))
- ADAM10 (ADAM metallopeptidase domain 10)
- AP1G1 (adaptor related protein complex 1 subunit gamma 1)
- APBB1 (amyloid beta precursor protein binding family B member 1)
- APH1A (aph-1A gamma-secretase subunit)
- APLP1 (amyloid beta precursor like protein 1)
- APLP2 (amyloid beta precursor like protein 2)
- APOE (apolipoprotein E)
- APP (amyloid beta precursor protein)
- BACE1 (beta-secretase 1)
- BACE2 (beta-secretase 2)
- BCHE (butyrylcholinesterase)
- CDK5 (cyclin dependent kinase 5)
- COL25A1 (collagen type XXV alpha 1 chain)
- CTSB (cathepsin B)
- IDE (insulin degrading enzyme)
- IL1B (interleukin 1 beta)
- ITM2B (integral membrane protein 2B)
- MAPT (microtubule associated protein tau)
- MME (membrane metalloendopeptidase)
- NCSTN (nicastrin)
- PRNP (prion protein (Kanno blood group))
- PSEN1 (presenilin 1)
- PSEN2 (presenilin 2)
- PSENEN (presenilin enhancer, gamma-secretase subunit)
- RTN3 (reticulon 3)
- SERPINA3 (serpin family A member 3)
- SLC30A3 (solute carrier family 30 member 3)
- SLC6A12 (solute carrier family 6 member 12)
- SLC6A13 (solute carrier family 6 member 13)
- SNCA (synuclein alpha)
- SYP (synaptophysin)
- TARDBP (TAR DNA binding protein)
- TREM2 (triggering receptor expressed on myeloid cells 2)
- YWHAQ (tyrosine 3-monooxygenase/tryptophan 5-monooxygenase activation protein theta)
